# shallow orbits

Organism: Homo sapiens
Source: Harmonizome dataset HPO Gene-Disease Associations
Set type: phenotype
Association: gene-phenotype associations by mapping disease genes to disease phenotypes
Measurement: association by data aggregation

Reduced depth of the orbits associated with prominent-appearing ocular globes. (Human Phenotype Ontology, HP_0000586)

Genes (12):
- ESCO2 (establishment of sister chromatid cohesion N-acetyltransferase 2)
- ADAMTS10 (ADAM metallopeptidase with thrombospondin type 1 motif 10)
- FLNB (filamin B)
- TWIST1 (twist family bHLH transcription factor 1)
- FGFR1 (fibroblast growth factor receptor 1)
- SKI (SKI proto-oncogene)
- NFIX (nuclear factor I X)
- FGFR2 (fibroblast growth factor receptor 2)
- SETBP1 (SET binding protein 1)
- PLOD3 (procollagen-lysine,2-oxoglutarate 5-dioxygenase 3)
- FBN1 (fibrillin 1)
- SERPINH1 (serpin family H member 1)

Link: http://compbio.charite.de/hpoweb/showterm?id=HP:0000586
